trpm3
Homo sapiens, Harmonizome dataset GeneRIF Biological Term Annotations

transient receptor potential cation channel, subfamily M, member 3. The product of this gene belongs to the family of transient receptor potential (TRP) channels. TRP channels are cation-selective channels important for cellular calcium signaling and homeostasis. The protein encoded by this gene mediates calcium entry, and this entry is potentiated by calcium store depletion. Alternatively spliced transcript variants encoding different isoforms have been identified. [provided by RefSeq, Jul 2008] (NCBI Entrez Gene Database, 80036)

Set type: biological term
Association: gene-biological term associations from literature-supported statements describing functions of genes
Measurement: association by literature curation

Genes (5):
- TRPV4 (transient receptor potential cation channel subfamily V member 4)
- CALM1 (calmodulin 1)
- TRPM3 (transient receptor potential cation channel subfamily M member 3)
- S100A1 (S100 calcium binding protein A1)
- MIR204 (microRNA 204)
